Organism: Homo sapiens
Source: miEAA, GO Annotations indirect mature

microRNAs (15):
- hsa-miR-1-3p
- hsa-miR-1252-3p
- hsa-miR-1827
- hsa-miR-2467-3p
- hsa-miR-3125
- hsa-miR-3678-3p
- hsa-miR-3907
- hsa-miR-3916
- hsa-miR-4663
- hsa-miR-4785
- hsa-miR-5680
- hsa-miR-6847-5p
- hsa-miR-6859-5p
- hsa-miR-7160-5p
- hsa-miR-8077

microRNA set: positive regulation of long-chain fatty acid import into cell (GO:0140214)
